Organism: Homo sapiens
Source: Human Phenotype Ontology gene annotations

Genes with this phenotype in their diseases (5):
- THAP1 (THAP domain containing 1): Primary dystonia, DYT6 type (ORPHA:98806, occasional); torsion dystonia 6 (OMIM:602629, 11/29)
- VPS13A (vacuolar protein sorting 13 homolog A): Choreoacanthocytosis (ORPHA:2388, occasional)
- ATP13A2 (ATPase cation transporting 13A2): Kufor-Rakeb syndrome (ORPHA:306674, occasional)
- GNAL (G protein subunit alpha L): Autosomal dominant focal dystonia, DYT25 type (ORPHA:329466, frequent); dystonia 25 (OMIM:615073)
- NGLY1 (N-glycanase 1): Alacrimia-choreoathetosis-liver dysfunction syndrome (ORPHA:404454, occasional)

Phenotype: Lingual dystonia
Involuntary protrusions, movements, spams and contortions of the tongue.
Identifier: HP:0031008
Synonyms: Tongue dystonia
Parent terms: is a Craniofacial dystonia
